TET1 (tet methylcytosine dioxygenase 1)
Homo sapiens, ChEA3 tissue library, urinary

Content: genes co-expressed with the factor in samples of this tissue

Co-expressed genes (300):
H2BP1, MAGEB2, H2BC12L, H1-6, H2BP2, H2BC27P, H2AC15, RP11-399D15.1, RP11-382N13.3, RIMBP3C, RPL24P7, RPL12P29, RACK1, RP11-4M23.7, HMGB1P10, NPM1, HEY1, H3C10, IL17REL, ASNSP4, H1-4, WNT3A, SERBP1, TAF4B, H2AC7,
SNRNP48, ATP11C, ZCCHC12, RRM2P3, H3C13, MAGEB6, H2AC11, AGTPBP1, RPRD1A, H2AC12, PLLP, H2AC13, NUP205, H2AC19, H2BC17, RPL5P24, PHF6, HSPE1P3, LHX8, HLTF, IARS1, PTMAP5, CLPB, USP1, H3C12,
UBE2F-SCLY, TCF24, NKRF, HMGB1P47, H4C15, AC104843.3, HMGN2P3, RMND5A, MAGT1, DEPDC1, DIS3, HBS1L, RPS7P14, MRI1, GLO1, EEF1A1P1, PPAT, HEATR3, VMA21, AC009133.23, LARS2, TRMT10C, NOC2LP1, GOLGA8VP, POLR2B,
H2AC25, CCT4, MCM2, WDR3, TRAP1, KBTBD6, H2BC18, AGK, KCNQ2, RPL24, CYCSP25, PHKBP2, ATF4, ALKAL1, SLC6A15, TGDS, MAFA, IPO11, HAUS6, TOMM70, H2BC13, H2BC11, DLAT, GEMIN5, AMD1,
RNF138, RFC5, PRIM1, NUP133, SRBD1, TMPO, RP11-423H2.1, OBI1, H3C15, H3C14, SNRNP40, SOX8, AMOT, EXOSC3P2, H3C2, RIMS4, H2BC15, NT5C1A, INTS13, CPOX, NUP160, H2AC18, ZBTB33, PRKAR2A, PRAME,
SNCB, U2SURP, NOC3L, ALKBH8, LRRC40, DOCK11, LONRF3, GMPS, PIBF1, ALX4, EXO1, SFXN1, H2BC5, POLA1, NOP14, MCM4, FOXO1B, H2AC17, LRCH2, NUP88, MATK, VRK1, SCML2, PRELID1P1, YARS1,
ZW10, ASNSD1, TMEM52, LIN28B, DCP2, RPS7, RCC1, RIOK1, MTA2, AC114755.7, PCGF6, MTHFD2, PIK3R4, GFM2, AL021546.6, FANCM, C1QBP, MRPS27, LRPPRC, SLC7A5P1, RP1-215K18.4, PPP1CC, EPRS1, ZNF280C, POLR1B,
NCAPG, TEX15, DDX20, HSF2, PUSL1, RP11-107F6.4, NKX1-2, RP11-728K20.1, SPRTN, HEATR1, IPO5, CUL4B, CRKL, CHCHD2P1, PGAM5, WDR43, TMEM74, ELP2, DESI2, OPA1, ADSL, MCM5, DHX37, MGME1, EIF3D,
ABCF2, KLHL23, PLS3, CDC45, FDX1P1, MCM10, POLE2, CDC25A, DCLRE1A, NPTX1, TRAPPC8, BORA, MTHFD1, EIF3I, GATC, CUL1, TCP1, USP28, TAF5, NUP93, SLC16A1, RPA2, UTP14A, DNAAF3, H2BC12,
RPS4X, DARS2, YTHDF2, KLHL11, CIP2A, EXOC2, NPAS1, CAV3, EIF4B, ZNF887P, RPL6, ALG6, CARNMT1, BLM, NPM1P12, MSH2, EIF2S3, H2AC4, MCM6, TFAM, PUS7, ART5, DDX10, MID1, WDR44,
GTF2H3, SIKE1, NCBP1, WDR36, MAD2L1, ATG4C, ESPNL, MAGEB3, HSPA14, SPMIP9, ORC1, ITPRIPL1, FIGNL1, COX15, RPL39, MSH6, ZMYM1, SUCLA2P1, CHST8, TTF2, ENPP1, YDJC, LBR, POLD1, DRG1,
DDX21, DHX9, AK2, MZT1, RANP1, RADX, RBBP7, RPL24P2, RP11-101E3.5, KATNA1, SCML1, POLR3B, RPL5, STEEP1, ERCC6L, C18ORF21, VBP1, GLA, RFC4, TIMM44, STAG2, GNB4, ZBTB10, ZBTB11, GRPEL2
